Organism: Mus musculus
Source: Mouse Genome Informatics, Mammalian Phenotype annotations of single-gene genotypes

Genes whose perturbation gives this phenotype (3):
- Dnah5 (dynein, axonemal, heavy chain 5): Dnah5<b2b002Clo>/Dnah5<b2b002Clo>
- Dnah11 (dynein, axonemal, heavy chain 11): Dnah11<b2b2349Clo>/Dnah11<b2b2349Clo>
- Cc2d2a (coiled-coil and C2 domain containing 2A): Cc2d2a<b2b1035Clo>/Cc2d2a<b2b1035Clo>

Phenotype: biventricular, discordant atrioventricular connection
Identifier: MP:0011510
Parent terms: is a abnormal heart atrium and ventricle connection
